Structure: ABalaaaa
Species: Caenorhabditis elegans
Database: WormBase anatomy annotations
Description: embryonic cell
Identifier: WBbt:0006427
Parent terms: is a embryonic cell

Genes expressed here (6):
- ceh-37 (Homeobox domain-containing protein;Homeobox protein ceh-37): WBPaper00046864
- cnd-1 (Neurogenic differentiation factor 1): WBPaper00040986; WBPaper00031983
- egl-18 (Putative transcription factor egl-18): WBPaper00004833
- elt-6 (Transcription factor elt-6): WBPaper00004833
- hcp-3 (Histone H3-like centromeric protein hcp-3): uncertain, WBPaper00005281
- hlh-2 (Helix-loop-helix protein hlh-2): WBPaper00002826

Genes expressed here: WBPaper00040986 (35):
- aptf-4 (Transcription factor aptf-4)
- attf-2 (AT hook Transcription Factor family)
- B0310.2 (C2H2-type domain-containing protein;Putative zinc finger protein B0310.2)
- cdc-5L (Cell division cycle 5-like protein)
- ceh-21 (Homeobox protein ceh-21)
- ceh-32 (Homeobox protein ceh-32)
- ceh-43 (Homeobox domain-containing protein;Homeobox protein ceh-43)
- die-1 (C2H2-type domain-containing protein)
- eef-1A.1 (Elongation factor 1-alpha)
- egl-27 (Egg-laying defective protein 27;GATA-type domain-containing protein)
- eor-1 (C2H2-type domain-containing protein;Zinc finger protein)
- F16B12.6 (DUF7747 domain-containing protein)
- F21D5.9 (C2H2-type domain-containing protein)
- fkh-4 (Forkhead box protein fkh-4)
- hmg-1.2 (High mobility group protein 1.2)
- isw-1 (Chromatin-remodeling complex ATPase chain isw-1)
- lin-1 (ETS domain-containing protein)
- lin-13 (Zinc finger protein lin-13)
- lsy-27 (Zinc finger protein lsy-27)
- mep-1 (MOG interacting and ectopic P-granules protein 1)
- mml-1 (BHLH domain-containing protein;Protein WBSCR14 homolog)
- moe-3 (CCCH-type zinc finger protein moe-3)
- myrf-2 (Myelin regulatory factor homolog 2, N-terminal)
- nfyb-1 (Nuclear transcription factor Y subunit nfyb-1)
- nhr-2 (Nuclear hormone receptor family member nhr-2)
- pes-1 (Forkhead box protein pes-1)
- pha-4 (Defective pharyngeal development protein 4)
- R144.3 (C2H2-type domain-containing protein)
- ref-1 (Regulator of fusion ref-1)
- sdz-28 (BTB domain-containing protein)
- sma-9 (Transcription factor sma-9)
- swsn-7 (ARID domain-containing protein;SWI/SNF chromatin remodeling complex subunit swsn-7)
- T22C8.3 (C2H2-type domain-containing protein)
- tbx-11 (Putative T-box protein 11)
- ZK185.1 (C2H2-type domain-containing protein;Coiled-coil domain-containing protein 52)
